# TLX2 (T cell leukemia homeobox 2)

Organism: Homo sapiens
Source: ChEA3 tissue library, endocrine glands
Content: genes co-expressed with the factor in samples of this tissue

Co-expressed genes (300):
AKR1C3, RP11-40A7.2, TLX1, SPAG6, BHLHE22, RP11-432I13.5, TNFRSF21, SELL, FGF19, PIK3C2G, GDA, CACNG4, TMEM72, SPOCK3, ELOVL2, DCAF12L2, MT-ATP8, GCG, PLP1, COL26A1, KL, NLGN4X, ENPEP, MPP2, NPY4R2,
SLC17A5, SGK1, RP11-627D16.2, PPY, RET, SIX2, EPGN, PLA1A, UCN3, SPATA17, FUCA2, SGPP2, RASGRF2, MELTF, NUCB2, GIGYF2, B4GALNT4, PCDHA14, ENTREP2, AC004381.6, EPHA7, CD109, HCAR1, TINF2, LGMN,
KCNJ4, ANKRD34B, EPN3, ADAM23, OTOP3, PLAT, BAMBI, MYO1D, F7, RP11-407N17.3, FAM107B, PRPS2, VN1R107P, PLA2G4A, STK38L, OSGIN2, H1-0, EIF2AK1, SEPTIN7P3, PCDHAC1, CHD3, ACVR1B, PPM1H, CCDC86, CASR,
TPSP2, CHRNA4, ANXA7, ALOX12B, ACSL3, DPP4, RP11-459D22.1, GATA3, CRACD, PTCHD3, DUX4L27, FRMPD4, TM4SF5, DNAH11, GOLGA8T, GJA1, NPM2, PNMA6B, GCNT1, FMN2, XXBAC-BPG248L24.10, C9orf57, RTN1, GREM2, TMEM229A,
PYGO1, MSX2, RNF180, CLTRN, UGDH, EMX1, RP11-460N20.4, MYO5A, EFS, SLC9D1, PGM5P4, HABP4, GATA2, RARRES2, CLIP1, RNF217, B4GALNT3, PCDHAC2, GPR160, PVALB, PAX1, HIRAP1, PPP1R26, BX842568.2, RP11-761B3.1,
C10orf71, NPFFR2, ABCB10P4, SLC27A2, SMKR1, GUCY1B1, ENHO, MSS51, NEO1, ACSS3, ZBBX, C2orf72, SLC7A8, GJA3, ATP5PBP5, SLC9A2, SLC7A4, SHC2, FAM110A, RAB6D, CCDC89, ATP7B, AC104057.1, SCAMP5, PEX5L,
CADM4, EPSTI1, RP13-395E19.2, RAPGEF5, PKN1, MT-CYB, GPR162, CYP7B1, CAPG, ANKRD20A10P, ABLIM3, GUCY1A1, PGCKA1, NEXMIF, SMCO3, PLCL1, EPOP, SEPTIN3, SEPTIN5, TDRKH, PHC1P1, VMO1, FGF17, PKP3, KRTAP5-1,
GUCA2A, FOXL2, FBXO41, NCKIPSD, EFNB3, MICAL1, DCTN1, DMTN, PPM1L, FBP1, PLEKHF1, RP11-435F17.3, SPTBN2, PGLYRP3, RTKN, METTL24, LYNX1, RP11-536P16.5, RP11-19N8.3, DENND1C, RP11-1134I14.4, RP11-490D19.8, DSC2, BX842568.4, RCAN2,
RXRA, TBCEL, MADD, BX842568.1, TOPAZ1, KCND2, MLLT6, PRPH2, BUB1B-PAK6, PTN, SIX1, ANKRD30BP3, SRCAP, STBD1, DMRT3, LRRFIP1, LRFN5, PRLR, MGAT4A, ADGRB1, LYZL1, SLC39A2, NPY4R, FAM47C, NRG2,
SCRN1, IRX3, SPR, ACE, IPMK, TSPAN33, HMGXB3, MTMR11, PCDHGB2, SIRPAP1, PCDHB7, KCNH2, PTPN23, LMTK1, ZBTB45P2, TUBBP5, TNFSF10, NPY6RP, FAM25C, ARHGAP44, TMEM127, ENPP7P5, BEGAIN, KIFC2, FAM131B,
SEPTIN14P2, ERICH5, BRSK2, ABCG4, CTAGE3P, FBLN1, GLYATL1, ACTR1B, CYB561, GPRIN2, SV2A, PLPPR3, SRGAP2, TMEM74B, NAA20, CD2AP, NXPE2, ARF3, SREBF2, AF186192.5, NFIC, PPME1, CA11, INPP1, RP5-1187M17.10,
CBX7, CSRP1, FAM171A1, SLC7A7, SPAM1, MIA2, MICAL3, TOM1L1, CDYL2, DPY19L2P5, KIF5B, FOXJ2, RBPJL, CXCL16, MCIDAS, LRP10, N4BP3, CNOT12, HSD17B14, CNNM3, OSTF1, PHKA1, CFAP95, CD4, KIF13B
